Organism: Homo sapiens
Source: DSigDB
Evidence: approved drug, PubChem bioassay activity

Targets (22):
- MPHOSPH8 (M-phase phosphoprotein 8): Potency 2.8184 uM
- POLK (DNA polymerase kappa): Potency 1.4125 uM
- POLI (DNA polymerase iota): Potency 0.7079 uM
- TDP1 (tyrosyl-DNA phosphodiesterase 1): Potency 0.0321 uM; Potency 0.036 uM; Potency 0.082 uM; Potency 0.1636 uM
- POLB (DNA polymerase beta): Potency 0.7943 uM
- MBNL1 (muscleblind like splicing regulator 1): Potency 1.5849 uM
- PIM1 (Pim-1 proto-oncogene, serine/threonine kinase): IC50 0.0509 uM
- PPARG (peroxisome proliferator activated receptor gamma): Potency 13.3322 uM
- KAT2A (lysine acetyltransferase 2A): Potency 28.1838 uM
- ATAD5 (ATPase family AAA domain containing 5): ATAD5 Potency (uM) 3.73249 uM
- MAPK1 (mitogen-activated protein kinase 1): Potency 12.5893 uM; Potency 19.9526 uM
- MAPT (microtubule associated protein tau): Potency 3.1623 uM; Potency 8.9125 uM
- TP53 (tumor protein p53): Potency 4.0303 uM; Ratio Potency (uM) 4.65406 uM; Potency 12.5893 uM
- NPSR1 (neuropeptide S receptor 1): Potency 10.0 uM
- NR1H4 (nuclear receptor subfamily 1 group H member 4): Potency 26.6011 uM
- POLH (DNA polymerase eta): Potency 1.5849 uM
- VDR (vitamin D receptor): Potency 10.6822 uM
- AR (androgen receptor): Potency 0.5117 uM; Ratio Potency (uM) 0.531711 uM; Potency 5.0738 uM
- BLM (BLM RecQ like helicase): Potency 10.0 uM; Potency 19.9526 uM
- CYP19A1 (cytochrome P450 family 19 subfamily A member 1): Potency 9.0226 uM
- PPARD (peroxisome proliferator activated receptor delta): Potency 11.8823 uM
- ESR1 (estrogen receptor 1): Potency 5.7413 uM; Ratio Potency (uM) 9.09931 uM

Compound: Mitoxantrone dihydrochloride
